Gene set: NEDD8
Species: Homo sapiens
Database: Harmonizome dataset Pathway Commons Protein-Protein Interactions
Description: neural precursor cell expressed, developmentally down-regulated 8.  (NCBI Entrez Gene Database, 4738)
Link: http://www.ncbi.nlm.nih.gov/gene/4738
Set type: interacting protein
Association: protein-protein associations from low-throughput or high-throughput protein-protein interaction data
Measurement: association by data aggregation

Genes (834):
KCTD10, IKBKG, RPL15, SLC27A4, H2AC4, VPS35, SAMHD1, GART, H2BC11, MOGS, ACTN4, USP11, OGT, MACROH2A1, SMAD3, MEI1, KRT16, METAP1D, LIAT1, KLHL20, PPM1G, ALDH1A1, KLHL42, PARP1, PPP2CA,
CTBP2, VHL, HRAS, CCT7, SIN3A, GSTK1, TUBB, UBE2M, H3-4, ATXN2, PSMA1, PRIM2, AMPD2, SLC25A1, GAPDH, LRRC14, NIPSNAP1, QTRT1, RPS6, BTBD2, SRSF2, UBE2K, LGALS1, CUL4B, CUL5,
DUSP11, PRDX3, PGM3, MYBBP1A, GFPT1, UBE2F, DDB1, H4C6, ATL3, ARHGEF4, ERCC4, CLTC, RPN1, ACOT1, AURKB, PRPF3, SEC23A, FAM120A, CRYZL1, KRT76, TNRC6B, SMG7, FBXO21, LRPPRC, CCDC8,
DAP3, FAF2, RPS2, MATR3, UBA2, STIM1, NIPSNAP2, PREB, TMED10, FBXO17, FBXO11, ETV6, ERCC8, TP73, TUBB3, ARPC1B, DCTPP1, FBXW5, TST, ATP5F1A, TBC1D15, ACSF3, FBXW9, PPA2, MSH6,
PCYT2, SMS, ASB9, RANBP10, ELOB, DSP, EIPR1, CCT3, RBM27, RPS27, TRAF6, RPS3A, DCAF11, IMP4, POLR2H, H2BC3, EEF1G, NSUN5, RABEPK, HPRT1, TRANK1, NFKB2, DNMT3B, ZC3HAV1, SMC3,
BCKDK, TMEM192, ATP5MF, TIAL1, HSPBP1, TP53, RPL7A, TTN, DHTKD1, PON2, HNRNPH3, UAP1, AHSG, UBA1, NFKBIA, RFC5, ATAD3B, QTRT2, PSMA5, RPS4X, POFUT1, REST, CAV1, GLUD1, KRT1,
RNF8, CYLD, CIRBP, CSNK2A2, POLD1, HADHA, RBX1, PCK2, DNMT3A, PPP5C, PIP4P1, RPP40, TRAPPC1, HSPA5, HNRNPA1, RAD51, BPHL, CCT6A, SF1, GMPS, GARS1, CLIC1, PDE12, NUP155, GTPBP4,
ANXA1, KRT14, FASTKD4, PRDX1, SUMO3, ACO2, HK1, PYCR1, RPL18, HSPA1B, CTIF, FBXO7, KRT4, TP53BP1, RPL35, HNF4A, HIF1A, ATIC, ZYG11B, NSUN2, ATXN10, H2AZ2, PSMD4, QARS, LIMD1,
DCUN1D1, DFFB, ACY1, ABHD12, PLOD3, EGFR, TFE3, RPS8, COLGALT1, SPTBN1, KLHL15, THOP1, AAAS, RCAN1, RPL10A, E2F1, PSAT1, EMG1, COPS5, UBA52, FARSB, C1QBP, BTBD1, EIF2B2, DDB2,
PYGL, CUL9, KLHL9, CCT2, ARIH2, PABPC1, CNTNAP1, C2orf69, ADPGK, KHSRP, CBL, FBXW11, KRT13, RPL21, KARS1, USP7, SMC1A, HSPB1, H2AZ1, RPLP1, PPP1R10, ETHE1, AK4, FBXO5, CBS,
MRPS2, SOWAHC, ATG3, RANBP9, BTBD9, UQCRC1, STON2, ELAC2, CFL1, KCTD3, DHX9, SCN1A, SF3B3, GPATCH8, STRAP, H2AC14, EEF1A2, KRT75, HNRNPH1, HSPA1L, TUBB4B, MEPCE, DCAF7, NDUFS6, POLDIP2,
RPL24, SART1, LGALS3BP, RPS15A, XRCC5, IDH2, RPS11, ANGEL2, FARSA, SEPTIN2, H2BC1, PATJ, WDFY1, CLNS1A, CCNT1, ZG16B, CLTCL1, HADHB, FAM76B, LARS1, HLA-C, LACTB2, TNPO3, TARS1, IPO4,
PGD, NUCB2, LUC7L2, SHKBP1, SERPINH1, RDH13, NANS, CRAT, GRK2, RPL26, FBXO6, CKS1B, BAG6, RPL11, YWHAE, CCT4, STAMBP, DCUN1D3, DNPEP, SRSF7, FECH, MDH1, HNRNPUL1, RCC1, HNRNPU,
PSMC5, RFC4, DPP9, GCN1, NME2, NAMPT, LYZ, HNRNPC, PPP2R1A, XPO5, COPS9, RPS3, CDK2, SYNCRIP, PRDX6, RPL29, PHF6, H2AX, MCCC2, GAA, GRB2, XPO1, HDAC2, RNF187, LARS2,
LSS, COPA, REPIN1, DAGLB, ASMTL, SMAD4, RPS20, DAZAP1, ARFGEF1, CSE1L, UBL4A, FBXL18, BUB3, KLHL8, SMC2, DHX30, TOP2B, DLD, RPS10, TPP1, FAM120C, PBXIP1, RPL6, SEC11A, KLHDC10,
LPXN, SNRPC, AARS1, SSB, KRT2, AIFM1, ATP2B1, PTK2, PHGDH, FBXO22, DCUN1D2, MMS19, HNRNPAB, TRAF1, PINK1, RPL23, ACTB, IGBP1, LGMN, RPL4, POLR2C, CNDP2, COPS3, KDM1A, HINT3,
RNF2, FBXO3, H1-2, ATP5PF, UTP4, CTSZ, EEF1A1, GRSF1, PLAU, TIPRL, RPL13, COQ6, STRBP, APMAP, RSBN1, CUL3, CUL4A, ACLY, HNRNPA2B1, GPS1, PSMD14, HNRNPD, G3BP2, DDX3X, CDC45,
TRMT61A, SPTAN1, RPL7, HNRNPA3, PIAS2, GBE1, FBXO44, SLIRP, HNRNPH2, PHYKPL, ALDH16A1, SERBP1, POLE, NUDT16L1, CAMK2G, COPS7B, SEC13, ACOT8, MCM6, SNRPD1, ITCH, NDUFB3, APP, OSBPL9, ATXN3,
AHR, RPL5, TUBA4A, ATAD3A, GOT2, PSMA2, BTRC, IDE, MCM4, FOXJ3, HDAC6, TEX30, ATXN2L, PTPN1, PDXK, EXD2, PPP1CC, PLD3, MPST, H2AC20, ACTBL2, FEM1B, PSMA3, RPS23, H2AC7,
EIF3E, DCAF8, CAD, UQCRC2, SDHA, UCHL3, YWHAG, TOP2A, SLC25A12, HSP90AA1, COPS4, PRP4K, TUBB2A, STRN4, YBX1, RFC2, PTER, FBXO30, TDRD12, PWP1, DCAF13, KLHL12, RPL10, APTX, PSMA7,
PAK3, KRT10, OLA1, PPIA, RPLP2, SQSTM1, PTPN11, REV3L, BLVRB, IKBKB, PRDX4, SSRP1, APBB1, TGM2, RTN4, PSMD2, FDXR, DRG2, TXNDC5, HSPA8, CDC20, KBTBD7, CARS2, CAPG, UCHL1,
SKP2, APIP, METTL17, DTL, CUL1, MRPL37, ERCC3, SEM1, YWHAH, HNRNPK, KLHL22, CTTN, PRPF19, TAF15, SIRT1, PGAM1, TTI2, DDX5, MEMO1, DNAJC10, CLPB, KLHL24, DVL3, CPLX1, RLIG1,
KLHL13, ASB8, ARIH1, ANXA2, POLR2B, H2AC21, SUMO2, TRIM40, ILF2, PRDX2, COPS2, FBXW8, NDRG3, AKIP1, HSPA9, ERP44, PRAME, PISD, OSBPL3, OR4S2, SENP8, TSPYL4, PPP2R5E, PM20D2, WDR43,
HSD17B12, INTS13, DDX1, COPS8, RPL8, OGDH, DIABLO, BPTF, MCM3, AIMP2, RUVBL1, HNRNPA0, SLC30A7, RPS6KA1, RNH1, ASL, PIP, DCAF1, TUBB6, ATG5, NQO2, TMLHE, RCN1, SLC39A6, TARS2,
KCTD13, SLC25A5, AP2B1, UBXN7, CDC34, ARFGEF2, BAG4, MCM5, TCP1, UBC, MSH2, H2BC26, WAC, PRPF4, DDX17, CXCR5, LIMS1, SF3A3, PITRM1, HNRNPF, NLE1, RTN3, GDI1, NAE1, USP25,
POLR1C, RPS14, NAA40, YBX3, C5orf22, FBXO42, H2BC7, SUPT16H, KRT5, TUBA1C, MYO6, MAPK1, CKAP4, KRT9, ALDH7A1, USP28, H2BC21, TCAF1, PLRG1, COPS6, SMG5, AURKA, ABHD11, RPL12, DDA1,
DARS2, RNF168, RPS13, H6PD, DCPH1, MCM7, RPL31, ANK1, DNAAF5, H2AC13, TBCD, TKT, HSPA6, SUMO1, FTSJ1, ELOC, TYMS, RTCB, MAGED1, MDM2, CYB5R1, IARS2, CCT8, WDR6, MTHFD1,
CACYBP, EPAS1, YTHDC1, HSPA4, PSMA6, AGPS, MBLAC2, RPLP0, EEF2, PLOD1, TRIM28, WDR18, NUP107, PSMA4, SCLY, HLA-A, FTO, QPCT, GIT1, CDKN2A, PRKCSH, SNX8, HLA-B, CD44, RPS7,
FBXO46, XIAP, USP39, PRPF8, HGS, CTSC, RNPEP, LMAN1, H2AC1, HNRNPR, GSTP1, LTF, CHID1, PCNA, POLR2A, UBA3, RPS16, H2BC9, HARS1, CUL2, COPS7A, RPS27A, CTPS1, ZYX, ACSL3,
RPL27, IGF2BP1, TSPAN10, WRNIP1, TBL3, ARHGAP1, METAP1, LRR1, BAG2, GNPDA1, TOR1AIP2, CBX4, USP13, HNRNPDL, CUL7, PRKN, PIAS1, SCFD2, H2BC13, NUCLEOLIN, KLHL18, FBXO4, WDR5, AFG1L, CHUK,
TWF2, RANGAP1, HDHD5, WDR1, CASP7, YWHAZ, PYCR3, KBTBD6, KRT24, PMPCB, PCMT1, UFD1, FUS, NCLN, IFIT5, RAN, AHCY, BRAP, NFIX, RPS26, GATD3, CIAO1, SKP1, SHC1, NUB1,
SGPL1, TIA1, SMC4, HSPD1, UBB, CTSB, UBE2D2, PFN1, DCPS, NQO1, MUSK, HSP90B1, ILF3, TTLL12, CTRC, YWHAQ, RBBP4, RPL23A, KPNA2, PDIA5, FARS2, ADISSP, CCT5, DCAF4, CCNL1,
SUN1, OTUB1, GRWD1, FSIP2, RPL19, IPO9, POP1, TBL1X, RPL35A, MRPS24, NUDT19, RHOBTB2, GNE, C1orf35, SMURF1, NPLOC4, EWSR1, CRBN, TFG, IVD, SCAMP3, BCLAF1, CAMK2D, PXN, MSRB2,
RPL30, PRKDC, SPTBN4, CHD4, SEC31A, TOR4A, EIF2A, RABGAP1, SNRNP70
